Gene set: cellular response to uv
Species: Homo sapiens
Database: Harmonizome dataset GO Biological Process Annotations 2015
Description: Any process that results in a change in state or activity of a cell (in terms of movement, secretion, enzyme production, gene expression, etc.) as a result of an ultraviolet radiation (UV light) stimulus. Ultraviolet radiation is electromagnetic radiation with a wavelength in the range of 10 to 380 nanometers. (Gene Ontology, GO_0034644)
Link: http://amigo.geneontology.org/amigo/term/GO:0034644
Set type: biological process

Genes (51):
ACTR5, AQP1, ATR, AURKB, BAK1, BAX, CASP9, CDC25A, CDKN1A, CERS1, CHEK1, CRIP1, CUL4B, DDB1, DDB2, DDIAS, H2AC25, HYAL1, HYAL2, HYAL3, INO80, MAPK9, MC1R, MDM2, MFAP4,
MME, MYC, N4BP1, NEDD4, NFATC4, NOC2L, PBK, PIK3R1, PPID, PTGS2, PTPRK, RHBDD1, RHNO1, RUVBL2, SIRT1, STK11, TMEM161A, TP53, TP53INP1, TP63, TP73, TRIAP1, USP28, USP47, XPC,
YY1
